Organism: Macaca mulatta
Source: Gene Ontology annotations
Aspect: biological process
Evidence codes: IBA biological aspect of ancestor; IEA electronic annotation

Genes annotated directly (3):
- ACD (ACD shelterin complex subunit and telomerase recruitment factor): involved in, IBA; IEA
- POT1 (protection of telomeres 1): involved in, IBA; IEA
- TINF2 (TERF1 interacting nuclear factor 2): involved in, IEA; IBA

Genes annotated directly: involved in, IEA (6):
- DCLRE1B (DNA cross-link repair 1B)
- PRKDC (protein kinase, DNA-activated, catalytic subunit)
- STN1 (STN1 subunit of CST complex)
- TERF1 (telomeric repeat binding factor 1)
- TERF2 (telomeric repeat binding factor 2)
- TERF2IP (TERF2 interacting protein)

Further genes annotated to more specific terms (3):
MRE11 NBN RAD50

GO term: telomere capping
A process in which telomeres are protected from degradation and fusion, thereby ensuring chromosome stability by protecting the ends from both degradation and from being recognized as damaged DNA. May be mediated by specific single- or double-stranded telomeric DNA binding proteins.
Identifier: GO:0016233
Synonyms: telomere end protection
Parent terms: is a telomere maintenance
Child terms with annotated genes: protection from non-homologous end joining at telomere (5); telomeric 3' overhang formation (4)
